KEGG_MEDICUS_REFERENCE_FIND_ME_SIGNAL_CX3CL1
Homo sapiens, MSigDB 2026.2.Hs, KEGG MEDICUS pathways

Pathway Definition from KEGG: CASP3,ADAM10,ADAM17 -> CXCL1 -> CX3CR1 => MEGF8. Find-me signal (CX3CL1). Pathway ID: N01749. Pathway type: Reference. Pathway class: nt06535 Efferocytosis.

Exact source: N01749

Members (6):
- ADAM10 (ADAM metallopeptidase domain 10)
- ADAM17 (ADAM metallopeptidase domain 17)
- CASP3 (caspase 3)
- CX3CR1 (C-X3-C motif chemokine receptor 1)
- CXCL1 (C-X-C motif chemokine ligand 1)
- MEGF8 (multiple EGF like domains 8)
